# CBFB (core-binding factor subunit beta) (part 1 of 4)

Organism: Homo sapiens
Source: TFLink, small- and large-scale evidence

Targets (11818):
ZBTB38, VAT1L, MAF1, DKC1, MAX, PPAN, OGA, PMM1, CTPS1, STX18, ARMC8, TMSB15B, PURG, NPC2, SULF2, SLC60A1, NUDT7, OR3A2, HDGFL2, ZNF420, PLAC8, ZNF260, NFYA, CTH, GATB,
ZNF160, KPNA3, ERGIC1, SMC4, PIAS3, SLC5A5, HAND2, ALDH18A1, DHODH, SMURF1, ANKMY1, SLC13A5, MEF2A, FFAR4, B4GALT5, ABCD4, THEM4, METTL25, DOK5, BTBD10, ALKAL2, ATXN7L3B, SZRD1, PRKAB1, ATAT1,
TAF1D, MAD2L2, DHRS12, POLH, ABHD1, STMN3, THAP10, RAB6C, GDF5, RRN3, YBX3, CRTAC1, RRBP1, NKX3-1, CDCA2, MTMR10, JUP, UQCC4, IFT88, FUZ, SLC37A2, FLNB, F2RL1, RLIM, YJEFN3,
UBE3B, FRA10AC1, IFT122, AP5B1, ZNF24, ALKBH3, ZNF672, CCL19, EFNB1, NT5C1A, B9D2, STXBP1, EDEM3, MAST3, MYSM1, RP9, MMD, ZNF629, B3GNT7, MEGF10, U2AF2, CD48, ZNF480, POFUT1, CLDN23,
LRRC34, DRC1, XPO4, DCTN2, INTS3, FAM135A, ANO5, ZNF697, CCNL1, CHCHD4, NLE1, PIAS4, CLECL1, CFAP57, KDELR3, SLC12A1, ZBTB43, TMEM184C, H2AZ2, CREBRF, TYK2, PTPRJ, ERN1, TMEM9B, TCEA2,
LGR4, FGF18, DDX54, COX18, VSNL1, TSNAX-DISC1, CABP1, LCLAT1, ADO, TWNK, KRAS, SERGEF, ATPAF2, GADL1, MED30, PRDM2, EHBP1L1, SCGB2B2, TCEANC2, PSMB4, PPP3CC, ETV3, TSFM, DHRS13, SCRIB,
CCS, STAT4, SGSH, MTUS1, PCBP2, KIF5A, MAD2L1BP, CCDC88C, RPL30, RPL19, ZNF253, ERCC3, DNASE1L1, RUSC2, ARHGEF37, FLCN, MRPL35, GABPB2, HSPH1, COMMD6, SERPINE1, CNOT10, SH2D3C, PDLIM7, ALKAL1,
WDR53, POLR3C, GBF1, ADGRE3, TMEM70, SRGAP1, RBM24, TMEM131, SLC2A3, DCTN3, JRKL, RAB11FIP2, OGDHL, TAFAZZIN, DRGX, ZFPM2, CEP85, EFCC1, HIKESHI, TXNDC16, VWA2, ASAP1, RCHY1, TRAPPC1, SDC1,
PIGQ, CARD10, SP7, H2BC9, ZNF343, RPL41, ADAT3, UBAP1, GPT, EFEMP2, SACK1E, C16orf54, SERPINH1, COPS8, IPO5, COL2A1, SMIM24, ARHGAP39, ANKS1A, TRIT1, MARCHF6, CMIP, CIAO2B, MAPDA, CATSPERZ,
SRSF4, ZKSCAN3, CNPPD1, SSRP1, MMAB, ACBD3, FXYD5, PPFIA3, PRR12, SMARCA2, GPATCH8, FAM218A, S100A11, ADAM19, EPC1, MCM4, PAXBP1, PML, MICOS10-NBL1, B2M, FAHD2A, ZSCAN30, TARS1, RRAD, CREB3L3,
PEPD, MAP3K8, MYOCD, TRIM35, H1-3, MFRP, RANBP9, SWI5, PFKL, GTF3C5, PIK3R6, XPO5, PORCN, YES1, FA2H, ZNF449, ARPC4, TEX30, RGS5, RIT1, OTUD7B, CHI3L2, TTLL4, PCSK5, S100A10,
DNAJB5, SP2, LAMC2, P3H1, ZNF671, SURF2, ATXN2, ASPG, TBX21, TSLIG3C, ZNF26, KCNQ1, R3HDM1, C2orf42, GLDN, GSR, CFAP276, RPL3, BHLHE23, ZNF28, FLVCR1, SMPD2, MARCHF7, AMBRA1, RPP14,
DHRS1, DYNC1H1, PCBP4, TTF2, PGBD2, WIF1, OLFML2B, TICRR, DCLK3, LTBP2, OTUB2, MAPKAPK3, TMTC2, NOTCH2NLA, SHFL, BCAS3, PARG, ANAPC15, NDUFAF8, LUC7L, TBX10, GSX1, SNX25, MRPL21, NADK,
LRRC71, KDF1, CSNK2A1, HSPA8, KRTAP12-3, CACUL1, TAP1, TRAM1L1, RBMX, CABCOCO1, TFCP2L1, SCYL3, FAM53A, PITPNA, TSPAN18, PARD6B, CGREF1, DLG4, ALX4, POLN, STK32C, CFAP74, TSPOAP1, ZNF653, IGHA1,
S100A6, TNFSF13, SGSM2, TRPM3, TRIM71, SPC24, IZUMO4, C1GALT1C1, SLC35E2B, PSME1, RPAP3, ZBTB7B, ZNF213, MS4A15, SS18, TRAJ28, STX16, AP4S1, EIF2AK4, UBE2Q2, CCT6B, SEMA6C, VCF2, PSMA1, DYNC2H1,
MARK3, TIGD4, KCTD17, ZNF614, FBXO4, RAB4A, LEO1, TGM6, USP40, PSD3, ANAPC4, RPP25L, RAD54L2, PSD2, RACGAP1, PDCD4, KCTD19, GPATCH2L, IP6K2, DNAH10, FAM227A, CYB561D2, ZNF347, HCFC2, MGAT2,
RNF40, MTFP1, CCDC8, C1orf94, TMIGD2, ENOSF1, PRKACA, DDIT3, EEF1E1-BLOC1S5, PTPN21, ROCK1, UPF3A, MAST4, KBTBD13, GLS2, WDR20, SBNO1, CDC73, AMFR, CDS2, CCER1, TMC6, KREMEN1, TNFRSF14, FAM228A,
GPR37, ABHD6, MRPL1, FEM1B, PC, FADS2, GLRB, MAPK12, EXT2, TIAL1, BRAT1, MNAT1, COX7A2L, ZNF771, HLTF, CFAP97, SNTG1, BIRC6, SPATA13, AP3M2, STAB1, KIF18A, QTMAN, ANAPC5, GDI1,
ZBTB20, CEP89, GSTM4, MRPL4, RSPH3, NCBP3, ZNF177, ATF7, RINT1, TDRD3, APEX2, CHCHD1, PEAK3, NUDCD3, TAF2, P3H3, TOR1A, SNAPC5, HJURP, ABHD4, PPM1L, ALG2, CTCF, NAXD, C2orf68,
RBM15B, DPYSL5, TERF2IP, HACD4, SLC35F2, PHOSPHO2, ZNF536, ZRSR2, USP53, THOC7, ISM1, DRC7, OTUD6B, RPLP0, PPIH, BHLHE40, RPL15, KLF3, PHKG2, VDAC2, SLC31A2, SMAD6, AKAP5, FBL, HYCC2,
LRRC57, CCDC191, TSPAN3, PRSS8, ZNF788P, GRK2, CCT3, EFNA5, MTMR4, TNPO3, FGF4, IGHMBP2, SGTA, ZNF805, CEP192, KMT2A, MAOA, NUP133, IL12A, IL6R, ABCA2, RBBP9, ITGB3, MIGA2, MEX3D,
MARF1, ALG5, HHIP, ZIM2, SHISA8, PADI2, ACYP2, ATP1B1, NR3C2, TMEM229B, NCF4, MAEA, H1-4, SUPT5H, FHIP1B, CD8A, TRAJ47, LRRC36, HES7, CALCOCO1, CUL9, FUT7, FAM162A, NSD3, ERCC2,
PRELID2, CCND1, CENPI, SYNGR4, RAB3GAP2, TNFRSF13B, GMPR2, NRGN, DGKD, ZNF154, GALE, PEX39, SYN1, SP140, UBQLN4, MOB2, YBX1, GIGYF1, CKLF-CMTM1, SPAG4, DPYSL3, SNRPA1, NUP42, TAPBPL, TRPC4AP,
MYOM2, ZFYVE27, PADI4, FMC1, FAM199X, FUT9, RC3H1, CAPNS1, SF3B2, PKMYT1, EPHA7, FAU, ZNF320, CSTPP1, BDNF, CAMP, NALF1, ASXL1, FBLN2, ZNF678, PARP15, HEY1, IPO9, TBC1D24, FKBP9,
RCBTB1, SLCO4C1, ZC3H12D, EXTL3, MORC1, CHRNA5, CDKL5, NDUFS8, CACHD1, EXOC7, CCNI2, TWF1, PKN3, PHYKPL, FXR1, PSMD4, LIN7B, NTHL1, PCYT1A, KIAA1191, NEK4, TANGO6, VLDLR, FBXO32, TOR4A,
EXOSC6, COMMD3-BMI1, LRP5, GOLPH3L, POLE, VPS39, SSBP4, LRRC58, THAP12, TMEM170B, SLIT1, PCYOX1L, ATP5MF-PTCD1, ITGA9, CMTR1, RAP1B, SAP30L, GDI2, DTL, DNM1, TAAR6, IGHJ6, VMA12, ME2, CALU,
INA, ZNF77, PGBD1, CHD7, FBXL17, NKAPL, DDX5, PLK2, CACNA1G, HMBS, PROSER3, ZIC5, GNG7, TRAPPC6A, CHST11, USP21, PSMB6, HSBP1L1, ZNF292, CAPN12, KCNC3, PCCB, ERFL, DOCK3, CFLAR,
MTERF3, SGO2, DCUN1D5, NAPA, CHD4, C1GALT1C1L, MMP25, HEATR5B, CDC42SE1, CABP4, RBMS1, BTF3L4, UBE2D2, NDUFAF4, CASTOR1, EFNA4, ADAM9, TEPSIN, MAGI3, HMGCS1, TARS2, FAM91A1, HOXA1, ATP6V0A1, CEACAM7,
ZNF830, HMG20B, ZNF544, NHEJ1, CHSY3, MYBL1, SGMS1, FASTK, C16orf46, FBXW4, ZNF684, METTL22, FLT4, ZNF552, TAF11, IER5, CD86, PRLHR, NT5DC3, XKR6, E2F5, COA1, CFAP97D1, NEDD4L, ANKRD46,
MGAT3, B4GALT7, SEMA5A, SEM1, SAP30, NEIL3, MED12L, SH3BGR, CDC25C, ARHGEF17, ODF2L, TRAJ12, EIF5B, KLHL32, OAT, CYP4F22, MGA, ZNF513, POM121L2, UNC5D, SEC13, GYPC, DLG2, CA4, CENPP,
AEBP1, MAGOH, DDX28, FERMT2, DYNLT2B, C18orf32, UBE2U, HNRNPH1, FBXW9, ZPBP2, SST, MX1, TM2D1, GAREM1, IPMK, HAGH, PDCD11, GML, RICTOR, CTDSPL, CDT1, SIVA1, AGO4, EPO, AGO3,
HPCAL4, AHSA1, BKGD, PRR22, LINC02881, PPP2R5E, CEP250, COPZ1, GK, CHKA, DNLZ, BLTP2, BCL6, ZFPL1, CLHC1, NDC1, DNAJC27, DLAT, ZBTB3, ZNF354C, ATP6V1B2, ZSWIM8, DUS2, RCBTB2, SMO,
ZNF593, FAM111A, C22orf46P, RPS10-NUDT3, ZNF611, SMC5, C11orf71, MASTL, WDR91, RNF227, U2SURP, CAMKMT, DSC3, GLG1, RSAD2, TRAJ45, LAT, MFAP1, MIDN, MSH2, CNTN2, DRAM1, BEND5, ABI1, ZDHHC9,
CCNG1, TRIM6-TRIM34, GNPDA1, NMB, MMP15, USHBP1, SBDS, ZNF180, GSKIP, FAM221A, INHBB, AGPAT3, RAD21, ALMS1, GPN2, WTIP, EPDR1, SPHK2, CITED2, MNMIP1, ATL2, SHF, CCNP, CRACD, LLPH,
ZNF284, MBD1, DNTTIP2, AURKC, GLT8D1, SPPL2A, SPON2, NFXL1, POGZ, FAM9C, VEZF1, PCNA, FNBP4, MOS, ZBP1, APBB3, WDR82, PTK2B, PYGM, VAMP3, ZIC2, SMIM19, SLC9D1, GCFC2, ACSL1,
PYCR3, ATP6V0D1, SLC16A5, CTNND1, R3HDM2, TEKTIP1, SUOX, KCNK15, HTR1A, RTL8A, PIGZ, ZNF585B, CELF1, FSTL1, HLA-B, SLC24A2, SH3GL3, SLC2A4RG, DHFR, ZNF516, WDR47, DPP8, ERC2, CTIF, TERB1,
DYRK1B, ZNF638, LSP1, SCAMP5, CLN6, ADCK2, RAB6B, SPRYD3, CHEK2, ZNF395, SBNO2, IGF2R, CWC27, TBX6, C11orf97, CASTOR3P, RBM19, EXTL2, ATXN7L1, KCNJ4, NIFK, ZSWIM2, PKN2, SLC9A8, CPSF2,
ESYT2, PNMA8A, C14orf93, ALDH1L2, ART3, ZDHHC18, NRG2, PRSS50, ZBTB16, COG2, YTHDF2, LRRC43, TMEM33, SH2D7, PDCD6, LGALS12, BORA, ARL6, JAK1, CFAP184, ZNF597, MAD1L1, LUZP2, SAT1, TMPPE,
UBXN6, PAQR5, ZBTB39, ATRAID, BAG2, GDPGP1, VSIG2, MYL3, PNMA5, RBBP7, EPS15L1, LIMD2, NDUFV1, WASL, ACADS, MATN3, DCBLD2, TTC27, NDUFA6, ATP2C2, STX8, DENND2C, CENPV, MRPL13, DDX39A,
LHFPL5, CASP2, PRR14L, STRA6, DENND1B, RAD54B, PABPN1, ROGDI, ARHGEF40, HSH2D, REXO1, MOB3A, RASA2, MRPL28, SLC19A3, EIF3M, EGR4, ERVK3-1, SLC4A8, POLB, PCGF6, DERPC, ACBD7, BSPRY, ZFP36L1,
SELENOS, PRMT7, SLC6A20, IFT70B, TIMM23, TICAM1, LARP4B, CSTF2, PRF1, RASSF7, MOCS1, RABGGTA, PCIF1, MRPS16, SKIC8, RFX3, CAT, FTL, PLXNB3, SEPTIN6, PSTK, CTNNB1, NEK2, DTD1, IER3IP1,
RASGEF1C, UACA, CLDN6, TMED5, SMG7, CHAC2, TINAGL1, BTAF1, CPQ, MTCL2, REV1, KCNK5, PPP4C, METTL16, EXOSC2, EAPP, HSD11B1L, RNF113A, HAPSTR1, NAA60, LRR1, CD300A, TIMM29, RAP1GAP2, C2orf92,
PGP, CNN2, TRIM44, CFAP298-TCP10L, FAM178B, TRIM62, CFAP70, ZKSCAN5, TKFC, PAH, TNNT3, SIL1, TULP4, MCAT, SUMO2, ZNF514, TRAPPC3, PRPF8, DYDC1, POLQ, RAB1B, PI16, FBXW2, RSPO2, EIF3F,
ZNF468, PM20D2, YARS2, TEX29, CFL2, TATDN1, BORCS5, ZNF212, MEDAG, PPARD, ZP3, TTC21B, PEX12, ENTPD6, TNFRSF25, NXT1, RETSAT, TRANK1, CA11, STIMATE-MUSTN1, NSMCE2, MED22, SNRPA, AP2A2, YWHAE,
AAAS, TMEM50B, RMC1, LPAR3, ZNF224, FSIP2, TOMM40, CWH43, TRIM5, PSMB3, ZNF622, RAB32, OTUD4, RBBP4, HECA, GPR15, NETO1, RAD51B, ITPR1, ELL, CLIP2, NFE2L2, PHACTR3, NQO1, PNKD,
CAD, OVOL1, IMP4, PAXX, NAA30, CCL22, PLAAT5, NEUROG3, ZNF45, KAT2B, CCDC163, MAP3K4, ZNF79, TBCCD1, AFTPH, GNAI3, ABLIM3, ATP11A, ZNF189, YBX2, NXPH4, PIP4P1, GOLGA8A, CDK20, SLC25A31,
EBPL, SLC71A2, POLD1, TRAPPC14, PLK4, ADRA2B, PHYH, TKT, PGRMC1, ZC3H14, INO80C, SPHKAP, THEMIS2, UBE2V2, KLF2, ACADSB, FCSK, ZNF425, MYB, CAPZB, SLC67A2, BLZF1, MRPL12, CTTNBP2NL, SLC6A5,
GINM1, FASN, LMTK3, LCA5L, FOXA2, TRIP6, SMYD2, CDK5R2, SH2D5, WNT7A, CYSRT1, ALAD, SLX9, MOK, SRMS, PEBP1, TRUB1, STT3A, SPPL2B, SHISA2, ACTN4, HDAC10, CIART, LYAR, AJM1,
DGKA, TAS2R14, VCPKMT, MAGOHB, EFNB3, KCNH8, ATP6V1E2, VWA5B2, DMWD, DISC1, TP53RK, DAGLB, ATP6V1E1, UBXN4, ACR, ZNF148, CILK1, RELT, UGGT2, RPS17, MED25, STING1, PKIA, CPT2, IRF1,
MPC1L, TNPO2, PRRC1, STX11, RAMAC, SPIB, ACTR5, TBC1D12, HMBOX1, ERI3, MAP3K11, DLGAP5, ZNF749, TMEM123, LRRC38, HK2, C1orf53, KLHL7, TUBG2, DYRK3, WWOX, FBRS, POLR3D, ZNF44, C22orf23,
HDAC11, PEX7, IK, KIF26A, ADCY8, EML1, PPP1R3B, CIDEB, SLC35E4, SZT2, GUCD1, ACAP2, SMIM10L2A, POGLUT2, PWWP2A, SBSN, FAM114A2, MAP2K4, DAPL1, PAK4, FAM135B, ID2, HELLS, HLA-DQA1, SDHAF4,
SSR2, FAS, ZSCAN16, RPS7, BICD1, SUFU, TDP2, MLYCD, PRDM15, STAT3, RAI1, H2BC26, INO80, ZNF19, ANO9, TBPL1, NELFA, DYNLT2, RCOR3, POLE3, IL4I1, CD80, TRAJ7, RNF214, CXCL1,
NARS1, SNX14, SRGN, TOMM5, GTF2E1, ATP6V1C2, DCAF1, SMARCAL1, C1QL1, CORO7, CCDC3, ZNF431, QTRT1, LRP12, SEMA3D, REEP6, SAMD5, TNFSF14, SAMTOR, GDF9, TCF25, TSACC, UQCRB, AGBL4, SPI1,
EED, URGCP, CLK3, AP3B2, ZSCAN12, FBLN7, BHMT2, NPY, FIP1L1, PHF2, SLC35D2, SELENOH, NEU1, KANSL1, STEAP3, TAF1C, AP3M1, OSR2, ZNF302, PIBF1, TTLL9, CBLL1, MED14, PKD2, EXO1,
SOCS1, FBXO39, DDX41, CD58, MPND, TSPAN15, ARHGEF16, KIF15, FXYD6, INTS6, GALNT17, AP3B1, DORIP1, CPLANE1, UBA52, NXPE3, DENND6A, RBAK, KATNAL2, HIF1AN, CDIP1, ZG16B, TTC12, PSMD1, CLDN16,
MLXIP, ZNF34, RABEP1, ENPP2, FBF1, PATZ1, ZNF587B, SKA1, PGM2L1, ZNF473, CDADC1, ZMPSTE24, TRAJ31, GABRQ, PLEKHH1, KIF1C, SMC1B, BARHL2, ORMDL3, MRPL37, TWSG1, FOXI3, RAD23B, PARVG, NHSL1,
ATP5MC3, RPL26L1, HSD17B6, ARIH1, RAD18, KARS1, FAM3B, DNAAF1, PUDP, CH25H, PTH2R, ZFP69B, MARK4, EIF5A2, MYL6B, OSM, MCM2, KGD4, CCNI, INTU, PANX2, PRKDC, TMEM67, OFD1, NCR2,
MIPEP, VENTX, HDAC5, LOXL2, DYNLRB1, ZMYM5, SACK1G, TXNL4A, TCF20, LTBR, FBXO6, CENPC, PPP1R3G, EXOC8, CFAP44, LANCL2, PIGF, PLCB4, IL4R, SHPK, TECPR2, RPS5, RARRES1, NPW, VSTM5,
TBC1D17, RASAL2, NUBP2, CDK19, ZNF670-ZNF695, VAMP4, B3GLCT, NTPCR, FAIM, DMRTA2, ARAF, RGL3, BAD, CIITA, TMEM135, NUFIP1, SLIRP-OT1, GCSH, ACRBP, SUN2, BOLA3, CHRDL1, FAF1, NOVA1, RTTN,
UBE2F-SCLY, CEP68, ERMAP, DUOXA2, ZNF30, JMJD4, JMJD1C, TOP2A, NPC1L1, ARMC10, RGS16, SH3TC1, TCL1A, DNAJA3, DENND1A, TECR, ZC2HC1A, PDX1, TMUB2, MAB21L2, PIM3, CDC25B, RNF130, MTRF1L, S100A2,
RFXANK, HTD2, PES1, ATAD2, ZMYM3, IFT70A, NIPSNAP3A, DBF4, HOXB7, TRAJ32, SCN5A, RBBP5, CDC23, C19orf47, PRR5-ARHGAP8, C3, LCMT1, GALR2, LLGL1, RNF32, PGPEP1L, BCL7C, NAA20, FZD7, SERTAD3,
PRND, CNKSR1, MERTK, TLN2, TRMT10B, SLF2, ATP8B4, MEIS2, OSBPL11, MBNL3, MAP3K1, MON1B, HTATSF1, ACSBG1, PARN, AURKA, HCST, SRD5A3, CCR10, STRAP, P4HA3, CYC1, DENND4C, FAM120C, METTL13,
ILK, IKBIP, LAMA2, PLCG1, SLC35A5, MRPS30, FBXL12, MND1, PSMB7, BNC2, GNB2, RBM6, P2RX4, BRD2, NFATC2IP, TNIP1, NACC1, KPNA5, SSH3, WWP2, FBXL20, MYO7A, TSGA10, RAB3A, RUNDC3A,
FRMD8, PERM1, SMURF2, WEE1, CRYL1, NUDT16L1, STARD7, CAV1, ANKDD1B, ADGRG6, CHKB-CPT1B, BROX, AJAP1, CCBE1, NOL4L, MMADHC, PRIM1, UNC45A, BOD1L1, MS4A14, ADAMTS18, HARS1, GALT, SEPTIN7, ZMYM6,
RNF215, DMTF1, AVPI1, UBXN11, FARP2, ADAMTS1, HESX1, NFIL3, TENM3, IRAK1, S100A4, RBM42, RTN2, ZSCAN29, LMBR1, PCNX1, ZFAND3, TRPA1, MTMR7, TIMM44, IDNK, SERAC1, PDZD4, NDOR1, SAXO2,
DFFA, ACBD6, EPOR, ZNF781, ZNF226, ANAPC1, ABHD5, ARFGEF3, CUX1, SRRM3, RPS14, CCPG1, FBXO41, ZC3H12C, ADGRL1, GAS2L3, PPM1G, ZNF772, PWWP2B, AVP, DTNBP1, PIGP, SEMA4G, PRELID1, ZNF792,
SACK1C, ZNF337, TMEM223, PRRX2, FGD5, FANCM, CRYZ, SAMD4B, UBE2L5, MRPL50, TEX14, CAMK1D, SLC25A23, AAR2, LHB, HCCS, AKT2, CAMK1, SOWAHC, GIMAP8, ZNF141, ATN1, CISD1, TMEM108, STX10,
CNNM2, PSMB2, APOM, SOD1, SNAPIN, WDR86, FXN, VPS25, AXL, ARF4, CCN3, DGLUCY, RNF8, SANBR, SDE2, RPL6, ADGRF2P, NDUFV3, NSMAF, TMSB10, FRMPD1, SRSF10, TTI1, SP3, RABEP2,
PPP1R21, CCNG2, SCIMP, RNPS1, TMEM121B, ATP11B, RPL13A, CHDH, NPTXR, CUL4A, CMAS, SRSF8, LIMS1, BTK, ADAMTSL1, MAPRE1, TYROBP, C11orf91, ZFP91, CHAF1A, CHRM1, BLOC1S5-TXNDC5, CEMIP, PRPS1, AP2A1,
KCTD12, GANAB, TRERF1, PRKAR1A, ESR2, RLF, GOLGA7, SNX21, PDHA1, ANKFY1, EHD2, ZC3HAV1L, PSMA5, UBE2S, HACD2, SLC2A6, ARF1, KLF10, MTERF2, AKAP8L, ERCC6L2, ASTL, ESRRA, TRIM38, YTHDC1,
ITSN1, GET1, SERINC4, MAB21L4, GPR171, WDR89, TCEA3, TANC1, PTPN9, SLC39A14, ROBO2, TXLNG, EIF4A3, PRDX5, ALX1, NDUFA8, TRAF6, KCTD7, LAGE3, GTF2H3, ZNF441, RPS19BP1, FIBCD1, SDHAF2, CDHR3,
C9orf85, ITGA3, BIVM-ERCC5, RHNO1, LETMD1, HACL2, PRSS51, MYH9, ZFP82, ZFR2, AAMDC, HOXB5, RAB1A, NUMA1, FAM161A, TTC9, PYY, KAT6B, UCHL5, USP8, ERMP1, SPCS3, DNAH8, LRRC3C, JAM3,
ZNF564, PIM1, COA6, TMEM269, NME1, RHBDL2, ABITRAM, IDI1, SCCPDH, CDK13, RFPL2, BBX, FBXO11, HIBCH, ZNF462, CDC45, VAC14, NAP1L5, CYBRD1, LMLN, SLC44A1, NAA40, MTARC1, TMEM234, TCHP,
ANP32E, OGG1, SLC35G6, LYNX1, GSTP1, CEP104, SLC4A11, SPSB2, MATCAP2, KAT2A, RAB38, MACIR, SH3RF1, RGP1, SLC8A3, AP1M2, NDUFA12, PELI1, NOXA1, PARM1, AFG1L, HLA-DMB, RPA1, RASGRP2, ORC5,
ZNF600, MAP2K1, PNO1, IGSF11, CAPN10, ADRA2C, PALD1, TXNDC17, GBA2, UMODL1, PLEK, ZNF286A, DDX59, ELOVL4, YWHAZ, EMILIN3, MTFR2, LRP11, SEC24A, PPP2R5B, PRPF18, NMNAT1, PPP1R14D, MLX, MDC1,
USP18, DNAJC4, MEOX2, GALNT11, RBMXL2, NIP7, ZNF654, KIF17, KCTD11, PPIB, MAPK9, RAPGEF2, FGF9, NANOS3, CCDC28A, C2orf81, POMK, POLK, PPP4R3A, HTRA1, RTRAF, SOX1, WDR7, SKIL, SAE1,
SEPTIN10, UFC1, XPA, VMAC, CTDSPL2, SLC17A7, PUS10, HEXA, ADARB2, ZNF493, SLC38A10, PIPOX, TRAJ9, ILF3, GPR139, PIGO, APOO, PET117, PIP5K1C, VRK3, ZNF37A, TENT4B, SH2B3, SEPTIN9, NDUFB9,
TRMT13, PGAM2, TOMM20L, NDUFS3, SPO11, CCDC180, PARP3, SH2D4B, MCC, TMCC3, SYNGAP1, CUL3, SAPCD2, CAPRIN1, HSD11B2, ZNF737, GFUS, FAM110A, DNAAF5, KRT10-AS1, MAPRE2, SLC25A38, KMT5C, PI4K2A, PSMA4,
SMAP1, TNFAIP1, CCDC61, RSU1, USP9X, RHBG, TMEM63B, LEPROT, RSL1D1, RPS27, JUNB, MMS19, CC2D2B, USP24, C5orf47, JMJD8, PAK2, C14orf119, MRPL51, GCNT2, NTMT1, GPRIN3, CARM1, NME6, MAN2A1,
ZFAND6, PCDH1, TSR3, DVL2, UPRT, PODXL2, NEK7, ZC3H8, GNPAT, AK8, TPMT, ERGIC3, HDX, NIT1, MRPL54, HEATR1, BIN1, UTP20, HR, BRIX1, FAR1, TNFRSF10D, GRIK5, PSMC6, BRMS1,
DBI, PTPN11, ABCA7, P4HA1, PIN1, WNT7B, SECISBP2, FUBP1, ANKRD62, TMOD1, CDK11B, PRRT4, EHD3, DMTN, PDCD5, RHBDD3, TMEM168, PSMG4, DCAF8, XPO1, ELP1, SF3A1, GID8, NKTR, ZSCAN23,
IRAK4, NAT16, YPEL1, SLC25A36, MRPL44, CPXM1, CCAR1, USE1, RUFY1, ANKRD39, COL7A1, COX6C, NOC2L, PITPNM2, NGDN, LRFN2, FBXO42, ANGEL2, GALNS, RAB30, KCNT1, PRR5L, RAD21L1, PPM1K, COL18A1,
LRRFIP1, TBK1, AP5Z1, MAN1B1, NTRK2, CDH20, CDKN1B, SPOP, SPATA4, NINJ1, GPR12, STIP1, SDF2L1, AGFG2, ACKR2, ZNF691, SF3A3, CHD2, EMC6, ST14, MYL6, WDR4, SHQ1, KIAA1549, ACTN1,
MTNR1B, SMUG1, C1QC, STAMBP, SLC33A1, STON2, MOGAT1, NCSTN, SMARCD2, MSL1, RANBP1, LSM11, TBC1D10A, KIF27, MAN2B2, LETM1, BRSK2, DAB2IP, TRIM50, COX14, COPB2, SLC10A3, LNP1, SEC22C, MAP2,
SLC39A6, RPUSD2, NUP210, PIK3R2, CIPC, COX5A, MANBA, MTRES1, TUBGCP6, PTCD2, HOMEZ, TMEM186, UBASH3B, RNF141, DTHD1, CLCN2, PRKCE, CDK12, DOK6, TP53BP1, PARP11, KIAA1958, TSPAN2, RPRD1B, PGLS,
HAUS7, GATD1, DSTYK, SFSWAP, PRDM10, PDZRN3, CDCA7, ZNF880, MAPKAPK5, NBN, FBXO30, TBP, MNT, DCDC2, INSL6, POLR2E, FN3KRP, GEM, GEMIN8, PDHB, CTHRC1, NEUROG1, PREP, PANX1, BAZ1B,
RAB3IP, BRWD3, MIEN1, H2AC4, TRDV3, PEX11A, PRRC2C, UEVLD, LMBRD2, CIMAP2, SPECC1, GDF6, FZD10, C18orf21, DBNDD1, ADGRL4, USP12, ROR2, LYPD4, CYP2R1, IL6ST, ZNF568, LRTOMT, SCAMP1, LIAS,
PROX1, FIS1, CAMK2G, GCN1, GNB1, TRNAU1AP, CD38, RBM22, TMSB4Y, TG, CFAP410, PPFIA2, COCH, PRSS27, PGGT1B, PGS1, BAIAP2L1, SNAP23, JAML, PKIB, ADAMTS5, PALB2, NCF2, SLC25A20, GPR155,
SGIP1, IFT25, SF3B3, KANK2, TRPC1, L2HGDH, NTN1, RBM46, PNMT, IL13, MORN2, MOSMO, HSF4, BBS2, CPSF1, SBF2, COL23A1, NCLN, NWD1, H2AZ1, NPR2, TAF10, INPP5B, TMEM200B, ATAD2B,
MISO1, SPAG8, MT-CYB, CA2, FOXN2, TESPA1, CMTM7, HOXA13, MIDEAS, PRORP, ASPHD1, ACVR1, PODXL, H1-5, CERS2, NETO2, MAP3K12, SRRM1, PPP1R14A, MRPL46, ZNF165, MED13L, TUT1, CCDC137, ENY2,
ZC3H13, IBA57, GOLGA5, MACO1, ATP5F1B, ATG10, TMEM154, MRPL9, ABCC10, GIPC2, SAC3D1, C1QTNF5, LTAP1, SCRT2, MTR, PPP1R1C, NDFIP2, WDHD1, LYRM4, E2F4, LRRC45, HOXD12, TMBIM6, IL17B, IQCC,
ARMC5, NOP14, ADAMTS20, VANGL1, PPM1A, HCFC1, SLC6A6, NPIPB2, CDHR1, NPRL2, VCPIP1, TSNARE1, ELMOD1, ULK1, MORN3, DIP2A, MAGEH1, EDIL3, ITGAX, ZNF84, NCDN, SLC35G1, HES3, DEPDC1B, ZNF367,
CLIC5, VPS11, RCC2, COL4A4, IMPA1, NHSL3, TOP1, PRR5, HAAO, ZNF321P, TLR6, CDH1, TALDO1, FAF2, RBM26, RPL3L, OAS2, KANSL1L, SRR, NECTIN1, TMCO6, PRMT5, BRI3, GNA15, NAA16,
OLFM3, ADAT1, COX6A1, CYTL1, TMX2, NCAPH2, HLA-DPB1, SPCS2, TRAPPC12, FANK1, TET3, SNURF, ARHGAP18, LINS1, FAM9B, CLCF1, DDA1, MIMS1, PLXNC1, PLEKHG4B, IER3, CATSPERE, MZF1, IKZF2, GPHRB,
BMP8B, ATF6B, UBOX5, RHEB, CLIC2, SPATA3, PPIE, PIGBOS1, WDR90, CLPP, IFT81, COX20, NDUFB1, MFSD1, ASPA, RRP12, PDIA5, SEC61G, MTHFD1, KIT, CPSF6, OTUD5, CAMLG, FAM43B, FTMT,
CNGA1, GRB2, TMEM127, NKX1-2, NOP9, FCHO2, ARID1B, CCDC170, BICC1, PTPN1, FKBP1C, PINX1, NFYC, ZNF319, PAGR1, CPN2, TCERG1, CCDC14, CD55, SNAI3, FAM234A, MBD2, KMT2B, NECTIN2, RAN,
TMTC3, FGF22, RCAN2, ZNF461, LUC7L2, ZNF7, INKA2, SMCO4, STEEP1, ABHD12, PLA2G4B, VGLL3, TRAPPC5, KIF22, ALOX12, MED27, AGA, CHAMP1, WDR5B, ATP5MC1, TLCD4, DNAJC5G, PTGER2, ANG, PRR4,
SOS2, XYLT1, GTPBP4, NDC80, GPSM3, FBXO8, HOOK3, PHLPP1, ITPR2, LRRC3B, PRADC1, RTN4, AMACR, TMEM201, TMEM43, SPRR4, MICU3, ZCWPW1, KDM5B, NDUFB10, PLPP6, CHRNA6, GRAMD2B, SLC30A4, CLXN,
ICAM5, WNT2, TFDP2, ENPP4, SCN4B, DNTTIP1, SIRAL1, G3BP1, KIN, OXTR, PIK3AP1, POLR3B, RRM2, ICAM3, ANAPC2, LEFTY1, TCIRG1, ARPC2, DUSP7, FST, CDK3, SPINDOC, DDX50, SRSF2, ZNF652,
NELFCD, ZNF527, SPACDR, PDE11A, PSMD5, HS1BP3, ITCH, CTBP2, ATG4C, PPP1R2, FAM227B, GSTZ1, APEH, UBE2G1, COL6A2, TXNL1, GPR26, WWC2, POLR2G, FBXL5, TSTD1, SSH1, RNASET2, ZSWIM6, KCNN1,
LCK, METTL2B, ZNF518A, MSANTD4, MBD5, MRPL49, THRAP3, DENND5A, TBC1D23, COA3, RPS3, RPL35, SEC23IP, ZBTB7A, CYFIP2, PLXNA2, RALA, PFN4, MOB1B, PPHLN1, NPRL3, DUSP10, HUWE1, CCNA2, METAP1D,
KANSL2, FLAD1, ARHGAP22, AHSA2P, WDR1, PIK3C3, PABPC4L, BTBD1, P2RY11, COG1, RTP4, PIP4K2B, RAB23, MTMR9, ARL4A, SLC35E3, GORAB, FDX1, LIG1, COA8, SURF6, TIMMDC1, LBHD2, ZNF227, NCR3LG1,
NFS1, NUDT16, CISD2, UBE4A, INPP5F, MRPS5, BCAS4, PRPF19, TRMT10C, ANKRD50, NBEA, KIF13A, STPG4, RARS1, PSMG2, PTAR1, SLC26A6, SMIM1, CENPU, GMPPB, TIMM10, ATF1, ARMC6, SDHB, SYT14,
CSNK1G2, THAP5, REN, FANCD2OS, ZNF620, EIF3L, TEKTL1, RHEBL1, FSIP1, UGP2, TPR, TAF7, TPCN2, NPAS2, PSPC1, AVEN, NDUFAF7, ZNF695, RDH14, TULP3, GPR108, TRIM58, UBA1, HUNK, TMCO1,
EDN1, RNF26, DCTN6, ARL14EP, CHIT1, SLC12A2, CDC26, LASP1, CD3D, LRBA, IDH1, ZNF3, STK40, MSH4, CCNT1, B4GALNT4, ACTA2, GRIN2D, CHMP2B, RNF157, DNAJC21, SLC9A1, NDUFAF3, ASH1L, RNF217,
SORCS2, UBR5, TAF8, KIF7, SERF2, TNFRSF18, SPEF2, RBM23, CSTF1, ENTPD7, NOL8, RFC2, CD320, SLC75A1, CALM1, LPAR2, EEF2K, ZFYVE1, ARL6IP6, GPR27, TRIM32, ZNF784, KASH5, CTR9, RPL32,
FOXP2, HMCN2, ALDH2, PIGB, COMMD3, MAP1LC3B2, GTF3A, FGF11, RXRB, MBD6, SYCP2, HNRNPL, SLC35D4, SQLE, CMYA5, GTF3C1, USP29, DHX37, EEF1AKMT4, PNPLA1, SPIDR, PPP6C, PSMD2, ANKK1, PRMT2IP,
PALM, SGSM3, MPV17L2, APLN, CALML5, CBLN1, SRCAP, NBPF1, XKR8, CLPSL2, LOXHD1, ZNF569, SLFN13, BIRC7, CDC42BPG, TBC1D4, INTS14, TMBIM4, GPR83, DIABLO, MKI67, MMP9, ZNF439, CITED4, PCTP,
SPA17, CXCR4, TSPAN7, CIB3, TGOLN2, HMGXB4, TENT5B, C6orf62, CPA6, RAB3GAP1, ERCC4, SLC7A7, LXN, ANHX, SLC35H1, CCM2, HMGN5, AK4, CTTN, RNASEK, HLA-A, ADAM10, CCNJ, BARD1, SPOUT1,
MRPL3, TFB1M, MTX3, ALS2CL, IGFN1, ILDR2, TAF3, ARL10, DUSP13B, B3GNT4, TMEM114, NPR3, CYP39A1, DCUN1D2, MIIP, AVL9, STAG2, LSM2, PPP2R5A, UQCR11, CACNA2D4, XRCC2, CAPG, ZBTB17, G3BP2,
KBTBD3, LYPLA2, LRP2BP, PIGX, TMPRSS9, LYPD5, FAM89B, HJV, LPIN2, MTIF3, FOXL2, EPHX1, RGS2, AHCYL2, YWHAB, MKRN2, GTF2H1, SRPX, SVIP, CLDN4, UQCRH, PIEZO1, NUDT18, H2AC21, HSPA13,
HBP1, MAPKBP1, PLSCR4, PCDH9, TMEM101, PGBD5, DRAP1, NSMCE1, NTRK1, CALM2, IRX1, NEURL1B, KMT5B, GDPD1, FOXG1, NCBP1, TRIM39, SEC14L1, DGKI, PPP1R36, DIDO1, XBP1, RRP9, PRELID3A, THG1L,
AP4E1, GARIN5A, GALNT3, FAM117B, NSMCE4A, SDF4, CEP126, BYSL, GIT2, EXPH5, GRIN2B, PDLIM1, COG6, GPATCH11, APOC2, PGPEP1, DRC3, CCL3, GTF2I, INPP5A, ZDHHC13, STARD9, RNF216, ST8SIA4, CNNM4,
DIMT1, KCNE3, DDX46, TIPARP, PRR18, EPB41L4A, SNAPC2, NELFB, ELOVL3, ENDOD1, SPTBN1, GFOD2, GOLIM4, TYW1B, LSM1, ABTB1, RAPGEF3, FOS, RASSF5, ASIC1, ZNF689, CWC22, ADGB, RABIF, USPL1,
CCDC25, GNG13, MRI1, TLX2, ATRX, ERBB2, SEL1L, TMEM11, GSDMA, NECAB3, IKZF5, MAP3K21, CIC, SLC39A12, PAPLN, GPR160, OAZ1, ERC1, INO80B, SDR39U1, ADAMTS19, ACAA1, BCAP31, DRC11, MICAL3,
TOR1B, NXPH1, IKBKE, RNFT1, FAM3C, AIFM1, CACNG8, HIRA, GUCY1B1, CEP131, SUPT6H, SLC30A7, NLGN2, GBP4, PPP2R3C, PRCP, WHAMM, HFM1, VPS29, PLPP3, KANK3, C2orf15, NCK1, TMEM198, LRSAM1,
PTPN3, MDM2, MSLN, ACOT8, KHDC4, RASD1, FAM120A, CST9, IFI35, MYEOV, ZC3H4, SEC14L5, SEC16A, POP7, C10orf53, TRAJ49, GGH, FZD3, SLC7A6OS, EGLN2, EPHA5, ZNF169, XRCC4, ZMAT1, MGAT4A,
NT5C, MED11, SPIN1, RAB10, ZBTB33, ELOB, RSF1, SLC33A2, SNX30, CEP152, CSE1L, IGFBP4, DPYSL2, DCAF13, DIP2B, RPS24, FBXL14, BLK, SLC9A6, FAXC, PRSS41, EAF2, TSSK6, CUL7, LEPR,
CLCC1, IFI44L, MYPOP, MARCHF3, ATP5MG, ASL, NDUFA1, KLHL24, YPEL5, PHLDB3, TBX5, MAP1A, UBE2M, HSPBAP1, ZBTB5, ARG2, NEK11, CENPH, SUGT1, WWC3, ZNF530, SAT2, TVP23A, NRDC, NPDC1
